normal pressure hydrocephalus 1
Mus musculus, Alliance of Genome Resources disease annotations

A normal pressure hydrocephalus that has material basis in heterozygous mutation in the CFAP43 gene on chromosome 10q25.

Identifier: DOID:0070687
Synonyms: HYDNP1
Parent terms: is a autosomal dominant disease; is a normal pressure hydrocephalus
Evidence codes: IEA electronic annotation

Associated genes (1):
- Cfap43 (cilia and flagella associated protein 43): implicated via orthology, IEA based on CFAP43 (Hsa)
